Organism: Caenorhabditis elegans
Source: Alliance of Genome Resources disease annotations
Evidence codes: IEA electronic annotation

Associated genes (1):
- gsa-1 (Guanine nucleotide-binding protein G(s) subunit alpha): implicated via orthology, IEA based on GNAS (Hsa), Gnas (Mmu)

Disease: pseudopseudohypoparathyroidism
A pseudohypoparathyroidism characterized by a lack of resistance to parathyroid hormone or other hormones along with the constellation of clinical features referred to as Albright hereditary osteodystrophy and that has material basis in a mutation resulting in loss of function of the Gs-alpha isoform of the GNAS gene on the paternal allele. This results in expression of the Gs-alpha protein only from the maternal allele.
Identifier: DOID:4183
Synonyms: Albright Hereditary Osteodystrophy without Multiple Hormone Resistance; normocalcemic pseudohypoparathyroidism; PPHP; Pseudopseudo Hypoparathyroidism; pseudo pseudohypoparathyroidism
Parent terms: is a pseudohypoparathyroidism
